Organism: Mus musculus
Source: Enrichr library MGI Mammalian Phenotype Level 4 2024
Set type: genes associated with a phenotype
Resource: http://www.informatics.jax.org/

Genes (10):
Actn4, Akt1, Auts2, Bicc1, Capza2, Cys1, Onecut1, Pkhd1, Pkd1, Syt1

Gene set: Biliary Cyst MP:0003266
